# mitochondrial DNA depletion syndrome 18

Organism: Xenopus tropicalis
Source: Alliance of Genome Resources disease annotations
Evidence codes: IEA electronic annotation

A mitochondrial DNA depletion syndrome characterized by early onset progressive weakness, atrophy of the distal limb muscles, and multiple mitochondrial oxidative phosphorylation deficiencies that has material basis in homozygous mutation in the SLC25A21 gene on chromosome 14q11.3.

Associated genes (1):
- slc25a21 (solute carrier family 25 (mitochondrial oxoadipate carrier), member 21): implicated via orthology, IEA based on SLC25A21 (Hsa)

Identifier: DOID:0070449
Synonyms: MTDPS18; SLC25A21-RELATED CONDITION
Parent terms: is a autosomal recessive disease; is a mitochondrial DNA depletion syndrome
